Gene set: Short Tibia (MP:0002764)
Species: Mus musculus
Database: Enrichr library KOMP2 Mouse Phenotypes 2022
Set type: genes associated with a phenotype
Resource: https://www.mousephenotype.org/

Genes (158):
Aak1, Adgrv1, Adnp2, Ahsg, Ankib1, Ankrd27, Aplp2, App, Aqp9, Arap1, Arl15, Atg13, Atg4b, Atp6v0d1, Atxn7l3, Bach2, Bbs5, Bicdl1, Brd4, Bscl2, Capn10, Ccdc33, Chd2, Chpf, Col9a2,
Colec10, Crx, Cstb, Ctsk, Cyp27b1, Dbndd2, Dennd10, Dnajc21, Dnase1l2, Dym, Ecrg4, Egr1, Elapor1, Epdr1, Epg5, Ewsr1, Fam20a, Fblim1, Fbxl22, Fbxo11, Ficd, Fmnl2, Fndc3a, G2e3, Gab2,
Gal3st1, Gcsh, Glyr1, Gna11, Gnl1, Golph3, Gpr108, Gzf1, Hgsnat, Hmmr, Icos, Igfbp3, Il31, Ing4, Iqce, Iqgap1, Irak2, Itm2c, Kbtbd8, Kcnip3, Laptm4a, Lep, Lgmn, Lmna, Lrrk1,
Mamld1, Map4k5, Mas1, Mbd5, Med25, Mib2, Mmp9, Mrpl23, Mxra7, Nacc1, Nek1, Neurod2, Nfxl1, Myc, Nras, Nubp2, Nxn, Pacs2, Pals2, Pcdh18, Pdlim4, Pepd, Pgam5, Phf20l1, Pkia,
Plag1, Plekhm1, Ppm1a, Ppp6c, Prdm14, Prodh, Prpsap2, Prrt2, Ptp4a1, Ptp4a2, Rabgap1, Rai2, Raly, Rasal3, Rbfox1, Rcn1, Rnf43, Sbno1, Septin5, Serpinb12, Setd2, Setd3, Sgsh, Sh3bp2, Slc13a5,
Slc22a17, Slc29a1, Slc30a4, Slc38a10, Slc7a8, Slc9b2, Smoc1, Spata6, Spry4, Sptbn2, Srsf4, Syt17, Tanc2, Tent5a, Thra, Tmem256, Tmem63b, Tmprss6, Tnfaip1, Tox2, Ttc28, Ubap2l, Ube2g1, Ube2j1, Ube2j2,
Ube3c, Ube4a, Vgf, Vps33a, Wnt10a, Wwp1, Ypel3, Ywhaz
